ZNF320 (zinc finger protein 320)
Homo sapiens, ChEA3 tissue library, liver

Content: genes co-expressed with the factor in samples of this tissue

Co-expressed genes (300):
SERAC1, MAGED4, CNKSR2, TRIML2, NEK8, ZNF70, DNASE1, RAD52, PCNX2, PARD6B, CACNA1A, LLNLF-187D8.1, ZNF66, ZNF284, RP5-994D16.11, SYT14, DCLRE1C, CSF2RA, EYA1, RP11-93O17.2, CDKL1, CDC42SE1, CELF5, ZNF280B, RP11-43P5.1,
ZNF268, PPIL6, CD3G, RP11-358L22.2, HMGN1P14, PCDHB1, ZNF738, TRIM72, RP5-928E24.4, AC003002.6, RP11-820K3.2, TIAL1, ADRB1, ARHGAP44, SCRG1, TOX4, UBTFL9, ZNF100, BCDIN3D, RNASEH2B, RP11-112L18.1, FAM110D, MYO3B, ZNF333, KIAA1210,
GBP1P1, RPS2P45, CBLIF, TRO, MTHFD2P1, LRRC37A, CTD-2062F14.2, RPGRIP1, DCUN1D3, ALG14, OTUD3, MYOG, DNAJB5P1, SUZ12P1, SNHG33, GDPGP1, GCM1, KHDC1, SENP2, PPM1N, GPATCH2, RP11-154D6.2, PLAG1, SFI1, GPR85,
RPL3, OR7E148P, ADNP, ANKRD13D, SLC26A4, ZNF688, EFR3B, RP11-435I10.5, CNR2, USF1, ZSCAN23, DPP6, BLTP3A, ZNF285, SMARCC2, RP11-350G24.2, GRIA4, RSRC1, GABBR2, HTATSF1P1, ZRSR2, TIMM50, LMO3, RP11-503N18.5, CYCSP35,
SLC25A48, PIGX, CPEB1, KXD1, KCNJ13, RP11-451G4.2, MAB21L1, RPS3AP46, MALRD1, MAPKBP1, SHOX, ZNF26, RP11-113I24.1, CACNA1D, RP11-540D14.8, FAM110B, PTPRZ1, RPL23A, OR7E55P, CFAP157, RBM14-RBM4, KLHL1, KB-1592A4.16, PLCE1, TRPM6,
CYP2T3P, SALL4, RP11-185O21.1, IL5RA, RP11-701H24.9, FGF18, SLU7, TPTE2P2, EMX2, PPP3CA, CHRNA6, PXYLP1, RP11-537I16.2, HAUS5, ELAVL3, NXPE1, TNFSF13B, GRM3, CCR4, SLC60A2P1, FAM76A, DDX43P1, ERHP1, RPL7AP64, ZNF527,
AC104297.1, RBMXL3, RP11-708H21.1, RP11-344N17.6, MSX1, HOOK2, AC009506.2, ATP5PBP7, IL1RAPL1, RP11-346J10.3, CMTM4, GDAP2, RP11-584P21.4, RP5-1106H14.1, FBXL17, RP11-54I5.1, RP11-451O18.1, SUMO2P6, FGF8, FAF2P1, RP11-552E4.3, NOP58, RP11-308D16.1, RP11-354K4.1, MYO9A,
RP5-1121H13.1, TNFRSF13C, SCUBE1, NOP56, NDNF, C19orf44, MARVELD2, RP11-146N23.1, RPL34P18, RBFOX3, MTCYBP15, ZNF652, CCNDBP1, MAPK6P4, PAFAH1B2, KLHL30, STAG2, VDAC1P6, EIF1AXP2, SPATA17, WNT3, CPA2, SLC30A7, RP11-612J15.3, KB-1247B1.1,
DUSP15, RP3-425C14.7, CTD-2033A16.2, HINT3, CRB1, RNASEH1, TRIM41, CHST5, SLC39A10, KRTAP5-4, ZDHHC15, MS4A10, PGBD4, PCDHA8, DBX1, CEP83, USP27X, SLITRK4, HTR1E, RP5-862P8.3, FKBP9P1, ZNF431, DNMT3A, CNKSR1, USP11,
AC091493.1, RP3-468K18.7, UBTFL11, ZNF426, AFG3L2P1, RIPPLY3, ROR1, RHD, KCNA4, IGFL2, ZNF730, RPL9P16, TSPYL3, ZNF506, BNIP5, DDX39B, B3GALT1, PHB2, DNAH2, RAB3D, BROX, GAN, ZNF611, AC004386.4, HOOK3,
CSKMT, RP11-28P17.3, CTSV, RP11-111M22.2, RPS6P7, FABP2, ATP8A2, TPM3P9, VANGL2, LRRC4C, TFAP2B, C10orf67, NTNG1, SACK1F, APOOP1, CEP152, RALGPS1, CH17-125A10.1, ZNF514, ZNF160, RP3-468K18.5, CTD-2554C21.1, ERCC4, AC083899.1, MIR9-1HG,
ZNF578, RP11-255H23.2, RBM22P2, ZNF546, KLLN, ADCY9, ZNF614, RARB, AC080125.1, ZNF432, OR2A13P, CTNND2, ATP4A, KAT7, NEDD4L, AC069368.3, EEF1GP7, PTCH1, SNHG32, CARMIL1, H3C9P, PCDHA9, IFT57, LYPD4, XKR6
